Organism: Homo sapiens
Source: GTRD 20.06 (part 2 of 2)
Method: at least one ChIP-seq meta-cluster of the factor in the promoter, -1000 to +100 bp from the transcription start site

Bound genes, continued:
ITPRID2, ITPRIPL2, IVD, IVNS1ABP, JADE1, JADE2, JAG1, JAGN1, JKAMP, JMJD1C, JMJD4, JMJD6, JPT1, JPT2, JPX, JRKL, JUN, JUNB, JUND, JUP, KANSL1, KANSL2, KANSL3, KAT14, KAT2B,
KAT6A, KATNA1, KATNBL1, KATNIP, KAZALD1, KAZALD1-DT, KAZN, KBTBD2, KBTBD7, KCNAB2, KCNB1, KCNC3, KCTD13, KCTD18, KCTD21, KCTD21-AS1, KCTD3, KCTD5, KDM1A, KDM3B, KDM4A, KDM4B, KDM8, KEAP1, KEL,
KHDRBS1, KHK, KHNYN, KIAA0232, KIAA0319L, KIAA0513, KIAA1143, KIF13A, KIF15, KIF16B, KIF1B, KIF1C, KIF21A, KIF22, KIF5B, KIF9, KIFC2, KIFC3, KLB, KLC1, KLC2, KLF13, KLF6, KLHDC2, KLHL11,
KLHL12, KLHL18, KLHL21, KLHL22, KLHL27, KLHL7, KMO, KMT2A, KMT2C, KMT2E, KMT5B, KNOP1, KPNA1, KPNA4, KPNA5, KPNB1, KPNB1-DT, KRCC1, KRI1, KRT18, KTI12, KYAT1, L3HYPDH, L3MBTL3, LACTB2-AS1,
LAD1, LAMA5, LAMB1, LAMP1, LAMTOR2, LAMTOR5, LAMTOR5-AS1, LANCL2, LARGE1, LARP1B, LATS1, LATS2, LBR, LBX2, LCOR, LDHA, LEMD2, LETM1, LGI4, LIG4, LIMA1, LIME1, LIMK2, LIMS1, LIN28B-AS1,
LIN54, LIN9, LINC-PINT, LINC00216, LINC00240, LINC00261, LINC00620, LINC00641, LINC00667, LINC00680, LINC00862, LINC00870, LINC00886, LINC00958, LINC01029, LINC01091, LINC01101, LINC01124, LINC01126, LINC01132, LINC01285, LINC01287, LINC01293, LINC01547, LINC01558,
LINC01569, LINC01625, LINC01703, LINC01767, LINC01770, LINC01970, LINC02015, LINC02166, LINC02175, LINC02356, LINC02453, LINC02506, LINC02525, LINC02535, LINC02577, LINC02739, LINC02980, LINC03064, LINC03100, LINC03143, LINC03146, LIPT1, LIPT2, LIPT2-AS1, LITATS1,
LLGL2, LMCD1, LMF1, LMF2, LMNB1, LMNB1-DT, LMNTD2, LMO7, LMTK2, LNC-LBCS, LNCATV, LNPEP, LNPK, LNX2, LOC100130357, LOC100130612, LOC100289230, LOC100422188, LOC100505942, LOC100505985, LOC101926907, LOC101927687, LOC101927793, LOC101927993, LOC101928053,
LOC101928565, LOC101929609, LOC105369167, LOC105370777, LOC105370947, LOC105371083, LOC105372480, LOC105372738, LOC105373974, LOC105379327, LOC107984948, LOC107985532, LOC107986277, LOC112267969, LOC124900193, LOC124900275, LOC124900518, LOC124901355, LOC124901405, LOC124902629, LOC124903567, LOC124903667, LOC124904048, LOC124904154, LOC124904631,
LOC124904890, LOC124904917, LOC124905134, LOC124906712, LOC124907725, LOC127814295, LOC388282, LOC730098, LONP1, LPAR6, LPCAT3, LPP-AS2, LRATD2, LRBA, LRCH3, LRFN4, LRP10, LRP12, LRP3, LRP6, LRPPRC, LRRC1, LRRC23, LRRC27, LRRC37B,
LRRC41, LRRC45, LRRC47, LRRC57, LRRC58, LRRC59, LRRC61, LRRC71, LRRC75B, LRRC8A, LRRC8B, LRRD1, LRSAM1, LRWD1, LSM11, LSM14B, LSM2, LSM5, LSR, LTAP1, LTBR, LTV1, LUC7L, LUC7L2, LUC7L3,
LYPLA1, LYRM1, LYRM4, LYSMD3, LZIC, LZTR1, LZTS2, LZTS3, MACROD1, MAD2L1BP, MADCAM1, MAEA, MAF1, MAFF, MAFG, MAFK, MAGI3, MALAT1, MALSU1, MAML3, MAN1A1, MAN1A2, MAN2A1, MANBAL, MANF,
MAP1LC3B, MAP2, MAP2K1, MAP2K6, MAP3K1, MAP3K11, MAP3K12, MAP3K19, MAP3K4, MAP3K8, MAP3K9, MAP4K4, MAPK1, MAPK14, MAPK1IP1L, MAPK3, MAPK6, MAPK6-DT, MAPKAP1, MAPKBP1, MAPRE2, MAPT, MARCHF3, MARCHF6, MARCHF6-DT,
MARCHF7, MARCHF8, MARCKSL1, MARF1, MARK4, MARVELD2, MASCRNA, MAT2A, MAT2B, MATR3, MAVS, MAZ, MBD1, MBD2, MBD4, MBD6, MBLAC2, MBOAT7, MBTPS1, MCAT, MCCC1, MCEE, MCL1, MCM2, MCM3AP,
MCM4, MCM7, MCM8, MCM8-AS1, MCOLN1, MCRIP1, MCRIP2, MDM4, MDP1, MEAK7, MED15, MED18, MED23, MED31, MED9, MEMO1, MEN1, MEPCE, MET, METAP1, METAP1D, METAP2, Metazoa_SRP, METTL13, METTL21A,
METTL22, METTL23, METTL26, METTL5, METTL8, METTL9, MFAP3, MFF, MFF-DT, MFN2, MFSD1, MFSD11, MFSD12, MGAT1, MGME1, MIB2, MICU1, MICU2, MICU3, MIDEAS, MIDN, MIEN1, MIER1, MIF4GD, MIF4GD-DT,
MILIP, MIMS1, MIMT1, MINDY2, MINDY2-DT, MINK1, MIOS, MIPEP, MIPOL1, MIR1205, MIR126, MIR1302-3, MIR142HG, MIR1538, MIR17HG, MIR1915, MIR1915HG, MIR194-2HG, MIR22HG, MIR301B, MIR3131, MIR3143, MIR3178, MIR3180-4, MIR3188,
MIR3189, MIR3190, MIR3193, MIR3613, MIR3651, MIR3912, MIR429, MIR4449, MIR4453HG, MIR4477A, MIR4512, MIR4515, MIR4519, MIR4673, MIR4734, MIR4757, MIR4795, MIR5087, MIR5091, MIR5188, MIR5696, MIR6081, MIR6853, MIR7111, MIR760,
MIR762HG, MIRLET7I, MIRLET7IHG, MISP3, MIX23, MKKS, MKLN1, MKLN1-AS, MKS1, MLF2, MLST8, MLX, MLXIP, MMP15, MMS19, MNT, MOB1A, MOB4, MOGS, MON1A, MON2, MORC3, MORF4L1, MORN1, MOSPD3,
MOV10, MPC2, MPHOSPH10, MPHOSPH6, MPHOSPH9, MPPE1, MPPE1P2, MPST, MPZ, MRFAP1, MRGBP, MRM2, MRM3, MROH6, MROH8, MRPL1, MRPL12, MRPL13, MRPL14, MRPL15, MRPL17, MRPL18, MRPL20, MRPL20-AS1, MRPL21,
MRPL27, MRPL36, MRPL37, MRPL38, MRPL39, MRPL4, MRPL40, MRPL44, MRPL45, MRPL57, MRPL58, MRPS14, MRPS15, MRPS2, MRPS23, MRPS24, MRPS27, MRPS31, MRPS34, MRPS7, MRTFB, MRTO4, MSH2, MSH4, MSH5,
MSH5-SAPCD1, MSH6, MSL1, MSL2, MSRB1, MST1, MST1L, MT-ND4, MT-ND4L, MT-ND5, MT-TA, MT-TC, MT-TH, MT-TL2, MT-TN, MT-TP, MT-TR, MT-TS2, MT-TY, MT2A, MTARC1, MTBP, MTCH1, MTCH2, MTCL2,
MTCO3P12, MTERF3, MTERF4, MTF2, MTFP1, MTFR1L, MTG1, MTG2, MTHFD1L, MTHFD2, MTHFD2L, MTHFR, MTHFS, MTHFSD, MTIF2, MTIF3, MTMR4, MTMR9, MTNAP1, MTND5P11, MTRES1, MTRFR, MTRR, MTTP, MTUS1,
MTUS1-DT, MTX2, MUL1, MUTYH, MVB12A, MXD1, MXD3, MYADM, MYBL1, MYC, MYCBP, MYH10, MYH9, MYH9-DT, MYL12-AS1, MYL12A, MYL12B, MYL5, MYL6B, MYLIP, MYO19, MYO1B, MYO9B, MZT1, MZT2A,
MZT2B, N4BP2L1, NAA15, NAA20, NAA80, NAB1, NAB2, NABP1, NABP2, NADK2, NAE1, NAGK, NAGLU, NAGS, NAIF1, NAMPT, NAMPT-AS1, NANS, NAP1L4, NAPA, NAPB, NARF, NARF-AS2, NAT9, NBEAL1,
NBEAL2, NBN, NBPF1, NCAPD2P1, NCAPG2, NCAPH2, NCBP1, NCBP2, NCBP2AS2, NCBP3, NCDN, NCK1-DT, NCOA3, NCOA7, NCOR1, NDE1, NDEL1, NDFIP2, NDFIP2-AS1, NDRG2, NDST2, NDUFA10, NDUFA11, NDUFA12, NDUFA7,
NDUFAF1, NDUFAF3, NDUFAF4, NDUFAF5, NDUFB1, NDUFB10, NDUFB9, NDUFC1, NDUFC2, NDUFC2-KCTD14, NDUFS7, NDUFV1, NDUFV1-DT, NDUFV2-AS1, NDUFV3, NEAT1, NECAB3, NECTIN2, NECTIN3, NEIL1, NEIL2, NEK2, NEK3, NEK7, NELFE,
NEMP1, NET1, NEU1, NEURL2, NEURL3, NFAT5, NFATC3, NFE2, NFE2L1, NFE2L1-DT, NFE2L2, NFE2L3, NFIB, NFIX, NFKB2, NFKBIA, NFKBID, NFKBIZ, NFS1, NFU1, NFX1, NFYA, NFYC, NGRN, NHERF1,
NHERF2, NHLRC1, NHLRC3, NHSL1, NICN1, NID1, NIPA2, NIPAL1, NIPSNAP1, NIPSNAP2, NIT2, NKAIN4, NKD1, NKIRAS1, NKIRAS2, NKTR, NLE1, NME1, NME1-NME2, NME2, NME6, NMNAT1, NMRAL1, NOB1, NOC4L,
NOCT, NOL10, NOL11, NOL7, NOL8, NOL9, NOM1, NOP14, NOP56, NOP9, NORAD, NOXA1, NOXO1, NPAS1, NPB, NPC1, NPC2, NPHP1, NPLOC4, NPM1, NPRL3, NPSR1-AS1, NPW, NQO2, NQO2-AS1,
NR1D2, NR1H3, NR2F1-AS1, NR2F6, NR4A1, NR5A2, NRAS, NRAV, NREP, NRF1, NRL, NRP1, NRSN2, NRSN2-AS1, NSD2, NSD3, NSFL1C, NSL1, NSUN5, NT5C, NT5DC1, NT5DC2, NT5E, NTAQ1, NTHL1,
NTMT1, NUB1, NUBPL, NUCB2, NUDCD2, NUDCD3, NUDT1, NUDT22, NUDT3, NUDT6, NUF2, NUFIP2, NUP133, NUP153, NUP188, NUP214, NUP37, NUP42, NUP50, NUP50-DT, NUP58, NUP62, NUP88, NUP93, NUP93-DT,
NUS1, NUTF2, NXF1, OARD1, OAZ2, OBSL1, OCEL1, ODR4, OGDH, OGDHL, OIP5, OIP5-AS1, OLA1, OMA1, OPA1, OR51B5, ORAI1, ORAI3, ORC2, ORC3, ORMDL1, ORMDL3, OSBP2, OSBPL3, OST4,
OTUD4, OTUD7B, OTULIN, OTULIN-DT, OTX1, OVCA2, OXNAD1, OXR1, OXSR1, P2RX4, P2RX6, P3H1, P4HA1, P4HB, PABIR1, PABPC1, PABPN1, PAFAH1B3, PAFAH2, PAICS, PAIP1, PAK2, PAK4, PALLD, PALS1,
PAM16, PAN3, PANK2, PANK4, PANX1, PAQR9, PAQR9-AS1, PARAIL, PARL, PARN, PARP1, PARP16, PARP2, PARP3, PARPBP, PATZ1, PAXBP1-AS1, PAXIP1, PBK, PBLD, PBRM1, PBX3, PCBD1, PCBD2, PCBP1-AS1,
PCBP2, PCCA, PCCB, PCGF1, PCGF2, PCGF5, PCID2, PCK1, PCK2, PCM1, PCMT1, PCMTD1, PCMTD2, PCNA, PCNP, PCNT, PCTP, PDCD2, PDCD6, PDCL3, PDE4A, PDE6D, PDE7A, PDE7B-AS1, PDE8A,
PDF, PDGFC, PDHX, PDIA3, PDIA4, PDIA6, PDIK1L, PDK1, PDLIM1, PDLIM5, PDLIM7, PDPR2P, PDS5A, PDXDC1, PDZD8, PEAK1, PEG3, PELI1, PELO-AS1, PELP1, PELP1-DT, PEMT, PER2, PERP, PET117,
PEX13, PEX3, PFDN1, PFDN4, PFKFB2, PFKFB3, PFKFB3-AS1, PFKFB4, PFKM, PFN1, PGAM1, PGAM5, PGAP1, PGAP3, PGD, PGLS-DT, PGM2, PGM3, PGP, PGRMC2, PGS1, PHACTR2, PHACTR4, PHAF1, PHAX,
PHETA1, PHF1, PHF10, PHF13, PHF19, PHF21A, PHF23, PHF3, PHF7, PHKB, PHKG2, PHLDA1, PHLDA1-AS1, PHLDA3, PHLPP1, PHOSPHO2, PHPT1, PHTF2, PHYH, PI4KA, PICALM, PIDD1, PIERCE1, PIEZO1, PIGH,
PIGP, PIGS, PIGU, PIGV, PIGW, PIK3C2A, PIK3R1, PIK3R2, PIK3R3, PIKFYVE, PIM1, PIM3, PINK1, PIP4K2B, PIP5K1B, PISD, PITHD1, PITPNA, PITPNA-AS1, PITPNB, PITPNM2, PITRM1, PIWIL4, PJVK, PKD1P6,
PKHD1, PKIG, PKM, PKN2, PKN3, PKP4, PLA2G15, PLAC9, PLAG1, PLAGL2, PLAUR, PLCG1, PLD1, PLD3, PLD6, PLEC, PLEKHA3, PLEKHA8, PLEKHA8P1, PLEKHB2, PLEKHF2, PLEKHG2, PLEKHG3, PLEKHG5, PLEKHJ1,
PLEKHM1P1, PLEKHM3, PLGRKT, PLIN2, PLK1, PLK2, PLK3, PLOD1, PLOD3, PLPBP, PLPP5, PLPP6, PLPPR1, PLS1, PLSCR4, PLXDC1, PLXNB1, PM20D2, PMPCA, PMS1, PMS2, PNKP, PNPLA8, PNRC1, PNRC1-DT,
PNRC2, POFUT1, POFUT3, POGK, POGLUT3, POLD1, POLD3, POLDIP2, POLDIP3, POLE2, POLE3, POLG, POLG-DT, POLG2, POLN, POLR1A, POLR1C, POLR2C, POLR2E, POLR2I, POLR2J4, POLR2L, POLR3D, POLR3G, POLR3H,
POLR3K, POM121, POMT1, POMT2, PON2, POP1, POP7, POR, POU2AF3, POU2F1, PPA1, PPAN, PPAN-P2RY11, PPAT, PPCDC, PPFIA1, PPFIA3, PPIA, PPIB, PPIC, PPIL2, PPIL4, PPIL6, PPL, PPM1F,
PPM1G, PPM1H, PPM1K, PPM1K-DT, PPP1CB, PPP1R15A, PPP1R15B, PPP1R21, PPP1R35-AS1, PPP1R37, PPP1R3C, PPP1R3E, PPP1R8, PPP1R9B, PPP2CA, PPP2R1A, PPP2R2D, PPP2R3B, PPP2R5A, PPP3CB-AS1, PPP3R1, PPP4R3A, PPP4R3B, PPP4R3B-DT, PPP5D1P,
PPP6C, PPP6R3, PRAME, PRC1, PRDM4, PRDX1, PRDX2, PRDX5, PRELID2, PRELID3A, PRKAB1, PRKAB1-AS1, PRKACA, PRKAG1, PRKAR1B, PRKAR1B-AS1, PRKCD, PRKCI, PRKCZ, PRKCZ-DT, PRKDC, PRKRA, PRKRIP1, PRMT1, PRMT2IP,
PRMT3, PRMT7, PRODH2, PRORSD1P, PROSER1, PROX1, PRPF31, PRPF40A, PRPF6, PRPSAP1, PRR14L, PRR5, PRR5-ARHGAP8, PRR7, PRRC2A, PRRT1B, PRRT3-AS1, PRSS27, PRTG, PSAT1, PSMA3-AS1, PSMB9, PSMD1, PSMD11, PSMD12,
PSMD13, PSMD2, PSMD3, PSMD6, PSMD8, PSMD9, PSME4, PSMF1, PSMG1, PSMG2, PSMG3, PSMG3-AS1, PSMG4, PSORS1C1, PSTK, PTCD1, PTCD3, PTDSS1, PTDSS2, PTEN, PTGES2, PTGES2-DT, PTGES3, PTGES3L, PTGES3L-AARSD1,
PTK2, PTMA, PTOV1, PTP4A1, PTP4A2, PTPN11, PTPN18, PTPN2, PTPN4, PTPRA, PTPRG, PTPRK, PTPRO, PUM1, PUM2, PURA, PUS1, PUS10, PVR, PXN-AS1, PXT1, PYGL, PYGO2, PYURF, PYY,
QKI, QPCTL, QRFP, QTGAL, R3HCC1, R3HDM2, R3HDM2-DT, R3HDML-AS1, RAB10, RAB11A, RAB14, RAB1A, RAB23, RAB26, RAB32, RAB33B, RAB36, RAB43, RAB4A, RAB5A, RAB8A, RABGEF1, RABGGTA, RABIF, RABL2B,
RACK1, RAD1, RAD17, RAD23A, RAD23B, RAD50, RAD51C, RAD52, RAD9A, RAET1K, RAF1, RAG1, RAI14, RALBP1, RALGAPA1, RALGAPB, RALY, RANBP2, RANBP3, RANBP3-DT, RANBP9, RAP1GAP, RAP2B, RARA, RARG,
RARS2, RASA1, RASL11A, RASSF3, RASSF3-AS1, RASSF7, RB1, RB1-DT, RB1CC1, RBBP4, RBBP5, RBBP6, RBCK1, RBL2, RBM12, RBM14, RBM14-RBM4, RBM15, RBM15B, RBM28, RBM39, RBM4B, RBM6, RBMS1, RBMX,
RBP4, RBSN, RBX1, RC3H2, RCC1, RCN2, RCOR3, RCSD1, RDH10, RDH12, RDH14, REL, REL-DT, RELA, REPIN1, REPS1, RER1, RERE, RESF1, RETREG2, RETREG3, RETSAT, REV1, REV3L, REX1BD,
REXO2, REXO4, REXO5, RFC1, RFC2, RFC4, RFESD, RFK, RFX1, RFX3, RFXANK, RGCC, RGL1, RGL2, RGS12, RGS2, RGS5, RGS9, RHBDD3, RHEB, RHEBL1, RHNO1, RHOF, RIC1, RIC8A,
RIDA, RIF1, RILP, RIMOC1, RING1, RIOK3, RIOX1, RIPK1, RIPK2, RITA1, RLF, RLIG1, RMDN1, RMDN2, RMDN3, RMI1, RMI2, RMND5A, RMRP, RN7SKP114, RN7SKP175, RN7SL132P, RN7SL296P, RN7SL353P, RN7SL521P,
RN7SL525P, RN7SL697P, RN7SL832P, RNA5SP146, RNA5SP241, RNA5SP283, RNASEH1, RNASEH1-DT, RNASET2, RNF103, RNF103-CHMP3, RNF123, RNF139, RNF139-DT, RNF14, RNF141, RNF146, RNF149, RNF19A, RNF19B, RNF207, RNF213-AS1, RNF216P1, RNF24, RNF38,
RNF4, RNF43, RNF44, RNF6, RNFT1, RNFT2, RNMT, RNU1-108P, RNU11, RNU4-1, RNU4-2, RNU4ATAC, RNU5B-1, RNU5D-1, RNU5E-4P, RNU6-1299P, RNU6-218P, RNU6-433P, RNU6-541P, RNU6-7, RNU6-8, RNU7-1, RNU7-27P, RNVU1-14, RNVU1-15,
RNVU1-19, RNVU1-21, RNVU1-26, RNVU1-2A, RNVU1-3, RNVU1-31, RNVU1-4, RNY3P11, RNY4, ROBO1, ROCK2, ROMO1, RORA-AS1, RPAIN, RPAP3, RPGR, RPGRIP1L, RPL10, RPL10A, RPL12, RPL13, RPL13A, RPL13P5, RPL15, RPL18,
RPL18A, RPL19, RPL21P25, RPL21P42, RPL22, RPL23A, RPL23AP70, RPL23AP82, RPL23AP85, RPL27A, RPL28, RPL3, RPL31, RPL32, RPL35, RPL36A, RPL36A-HNRNPH2, RPL37, RPL38, RPL4, RPL41, RPL6, RPL7, RPL8, RPL9,
RPLP0, RPLP2, RPN2, RPP38, RPP38-DT, RPPH1, RPS10, RPS10-NUDT3, RPS12, RPS13, RPS15, RPS15A, RPS15AP11, RPS16, RPS17, RPS18, RPS20, RPS23, RPS26, RPS27L, RPS3, RPS3A, RPS5, RPS6, RPS6KA3,
RPS8, RPSA, RPSAP31, RRAGC-DT, RRBP1, RREB1, RRM2, RRM2B, RRN3, RRP1, RRP12, RRP8, RRP9, RSAD1, RSBN1, RSPH14, RSPH3, RSRP1, RTEL1, RTEL1-TNFRSF6B, RTF2, RTKN, RTN3, RTN4, RTRAF,
RTTN, RUBCN, RUFY2, RUNDC1, RUNDC3B, RUSC2, RUSF1, RUSF1-DT, RUVBL2, RWDD1, RWDD2A, RWDD3, RWDD3-DT, S100PBP, SAAL1, SAC3D1, SACK1E, SACM1L, SAFB, SAFB2, SALL1, SAMM50, SANBR, SAP130, SAP25,
SAR1A, SAR1B, SARAF, SART1, SATB2, SAV1, SAXO2, SC5D, SCAANT1, SCAF1, SCAF11, SCAF4, SCAF8, SCAMP1, SCAMP1-AS1, SCAMP4, SCAND1, SCAP, SCAPER, SCARNA2, SCD, SCFD1, SCG5, SCLY, SCN1A,
SCN9A, SCO1, SCO2, SCPPPQ1, SCRIB, SDAD1P1, SDC1, SDCBP, SDE2, SDF2L1, SDF4, SDHAF1, SDHAP1, SDHAP2, SDHAP3, SDHB, SDHD, SEC11A, SEC13, SEC14L1, SEC14L5, SEC1P, SEC22A, SEC22B, SEC22C,
SEC23A, SEC23A-AS1, SEC31A, SEC61A1, SEC61B, SEC62, SEC63, SEL1L, SELENOH, SELENOP, SEMA4B, SEMA4C, SEMA4G, SENP1, SENP5, SENP6, SEPSECS, SEPTIN1, SEPTIN10, SEPTIN2, SEPTIN7, SEPTIN7-DT, SEPTIN7P13, SEPTIN7P2, SEPTIN9,
SERAC1, SERGEF, SERINC5, SERPINA1, SERPINA10, SERPINA4, SERPINA5, SERPINA7, SERPINB1, SERPINB9, SERTAD2, SERTAD3, SESN1, SESN2, SET, SETD1A, SETD2, SETD3, SETD5, SETD6, SETD9, SETDB2, SETX, SF1, SF3A1,
SF3A2, SF3B1, SFPQ, SFR1, SFSWAP, SFT2D1, SFXN2, SFXN5, SGK2, SGK3, SGMS1, SGO1, SGO2, SGSM2, SGSM3, SGTA, SH2B1, SH2B3, SH3BGRL3, SH3D19, SH3TC1, SH3YL1, SHARPIN, SHH, SHPK,
SIAH1, SIGMAR1, SIK2, SIL1, SIN3B, SINHCAF, SIPA1L3, SIRAL2, SIRPA, SIRT1, SIRT3, SIRT5, SIRT7, SIVA1, SIX5, SKA1, SKA3, SKAP2, SKIC2, SKIDA1, SKP1, SLBP, SLC11A2, SLC12A4, SLC12A9,
SLC12A9-AS1, SLC13A3, SLC13A5, SLC15A4, SLC16A1, SLC16A10, SLC16A3, SLC16A6, SLC17A1, SLC17A2, SLC17A5, SLC1A4, SLC1A5, SLC22A23, SLC22A4, SLC22A5, SLC24A1, SLC25A1, SLC25A10, SLC25A12, SLC25A13, SLC25A16, SLC25A21, SLC25A25, SLC25A28,
SLC25A30, SLC25A35, SLC25A40, SLC25A42, SLC25A45, SLC26A2, SLC26A6, SLC27A4, SLC27A5, SLC2A4, SLC2A4RG, SLC30A1, SLC30A6, SLC30A6-DT, SLC31A1, SLC31A2, SLC33A1, SLC33A2, SLC34A1, SLC35A3, SLC35B2, SLC35B3, SLC35C1, SLC35D1, SLC35H1,
SLC37A4, SLC38A10, SLC38A11, SLC38A12, SLC38A2, SLC38A2-AS1, SLC38A4-AS1, SLC38A9, SLC39A10, SLC39A13, SLC39A4, SLC39A5, SLC39A7, SLC39A8, SLC3A2, SLC40A1, SLC41A2, SLC44A1, SLC4A2, SLC50A1, SLC51B, SLC52A2, SLC5A6, SLC61A1, SLC66A3,
SLC6A6, SLC7A6OS, SLC7A9, SLC9A1, SLC9A5, SLC9B2, SLC9D1, SLCO4A1, SLCO4C1, SLTM, SLX9, SMAD1, SMAD2, SMAD3, SMAD5, SMAD7, SMARCA4, SMARCAD1, SMARCAD1-DT, SMARCD2, SMARCE1, SMBD1P, SMC6, SMCO4, SMDT1,
SMG1, SMG1P1, SMG1P3, SMG1P5, SMG7, SMG7-AS1, SMIM1, SMIM12, SMIM13, SMIM14, SMIM14-DT, SMIM15, SMIM29, SMIM29-AS1, SMIM47, SMPD2, SMPD4, SMPD4BP, SMTN, SMYD5, SNAP23, SNAP25-AS1, SNAP29, SNAP47, SNAPC2,
SNAPC3, SNAPC5, SNAPIN, SND1, SNF8, SNHG1, SNHG11, SNHG12, SNHG17, SNHG25, SNHG26, SNHG29, SNHG3, SNHG32, SNHG5, SNHG7, SNHG8, SNORA13, SNORA14B, SNORA16A, SNORA17B, SNORA21, SNORA24, SNORA26, SNORA33,
SNORA44, SNORA50C, SNORA52, SNORA57, SNORA6, SNORA61, SNORA63B, SNORA65, SNORA70, SNORA73A, SNORA74D, SNORA7A, SNORA80B, SNORA84, SNORC, SNORD100, SNORD101, SNORD104, SNORD118, SNORD12, SNORD12B, SNORD18A, SNORD2, SNORD22, SNORD24,
SNORD26, SNORD27, SNORD28, SNORD30, SNORD32A, SNORD36B, SNORD38A, SNORD3J, SNORD42A, SNORD42B, SNORD43, SNORD45A, SNORD46, SNORD48, SNORD49A, SNORD4A, SNORD4B, SNORD50B, SNORD54, SNORD55, SNORD61, SNORD72, SNORD73B, SNORD84, SNORD86,
SNORD99, SNRNP200, SNRNP25, SNRNP48, SNRNP70, SNRPA, SNRPA1, SNRPA1-DT, SNRPD1, SNRPD2, SNRPD3, SNTB1, SNTB2, SNU13, SNX13, SNX17, SNX21, SNX3, SNX5, SNX6, SOAT1, SOCS4, SOCS5, SOD2, SON,
SORBS1, SORBS2, SOS1, SOS2, SOWAHC, SOX12, SOX2, SOX2-OT, SOX6, SP3, SP4, SP5, SPAG16, SPAG4, SPAG5, SPAG9, SPAST, SPATA1, SPATA2, SPATA20, SPATS2, SPATS2L, SPDYC, SPECC1, SPECC1-DT,
SPG11, SPHK1, SPMIP8, SPNS1, SPON2, SPOP, SPOPL, SPPL2A, SPPL3, SPR, SPRED1, SPRING1, SPRY2, SPRYD3, SPRYD4, SPRYD7, SPTBN1, SPTLC1, SQSTM1, SRA1, SRC, SRCAP, SRCIN1, SRD5A3, SREBF2,
SREK1, SRGAP3, SRI, SRP54, SRP68, SRPK1, SRPRA, SRRD, SRRT, SRSF1, SRSF10, SRSF11, SRSF2, SRSF3, SRSF4, SRSF5, SRSF7, SRSF8, SRSF9, SRXN1, SS18, SSBP1, SSBP4, SSH2, SSNA1,
SSR1, SSR4P1, ST3GAL1, ST3GAL2, ST3GAL3, ST7-AS1, ST7-OT4, ST7L, STAG1, STAG1-DT, STAM2, STARD10, STARD3, STARD4, STARD6, STARD7, STARD9, STAT1, STAT5B, STAU1, STC2, STIL, STIM2, STIM2-AS1, STIP1,
STK10, STK16, STK25, STK32C, STK35, STK38L, STK4, STK4-DT, STMN1, STMN3, STMP1, STOML1, STRADA, STRADB, STRBP, STRN, STRN3, STT3B, STX16, STX16-NPEPL1, STX18, STX18-AS1, STX6, STXBP4, STYX,
SUCLG2, SUCLG2-DT, SUCO, SUMF2, SUN2, SUPT3H, SUPT4H1, SUPT5H, SURF1, SURF2, SVIL-AS1, SWI5, SYCP2, SYDE2, SYMPK, SYNCRIP, SYNE1, SYNGR2, SYNJ1, SYNJ2, SYNRG, SYP, SYT7, SYVN1, TAB1,
TACC3, TADA1, TADA3, TAF15, TAF1D, TAF3, TAF5L, TAF8, TAF9, TAFA2, TAGAP-AS1, TALDO1, TANGO6, TANK, TAOK1, TAOK2, TAP1, TAP2, TARBP2, TARS3, TAS1R1, TASOR2, TASP1, TATDN1, TATDN3,
TBC1D1, TBC1D13, TBC1D14, TBC1D2, TBC1D22A, TBC1D5, TBC1D8, TBC1D8-AS1, TBCB, TBCD, TBCEL, TBL1XR1, TBL3, TBP, TBX15, TBX2, TBX3, TBX6, TCEA1, TCEA2, TCF12, TCF19, TCF25, TCF3, TCP1,
TCP11L1, TCTN1, TDP1, TDP2, TDRD7, TDRKH, TDRKH-AS1, TEDC1, TEDC2, TEFM, TEN1, TEN1-CDK3, TENT5A, TERF2, TESK2, TEX10, TEX14, TEX22, TEX41, TF, TFAM, TFB1M, TFB2M, TFEB, TFPT,
TGFA, TGFB1, TGFBR2, TGFBR3, TGIF1, TGIF2, TGM2, TGS1, THAP12, THAP4, THAP5, THAP7, THAP7-AS1, THAP8, THBS4, THEM4, THNSL1, THOC1, THOC6, THOP1, THRAP3, THRB, THTPA, THUMPD1, THUMPD3,
THUMPD3-AS1, TIGD1, TIGD2, TIGD4, TIGD5, TIMCC, TIMM13, TIMM17A, TIMM44, TIMM50, TIMM8B, TINAG, TINF2, TIPARP, TJAP1, TJP1, TJP3, TK1, TK2, TKFC, TLCD1, TLCD3B, TLE1, TLE1-DT, TLE3,
TLE4, TLL2, TLN1, TM2D2, TM2D3, TM4SF1, TM9SF3, TMA16, TMA7, TMBIM1, TMBIM6, TMC7, TMCO6, TMED2, TMED5, TMEM106A, TMEM106B, TMEM106C, TMEM116, TMEM127, TMEM129, TMEM131, TMEM134, TMEM135, TMEM138,
TMEM14A, TMEM150A, TMEM167B, TMEM170A, TMEM170B, TMEM177, TMEM18, TMEM18-DT, TMEM183A, TMEM184A, TMEM198, TMEM231, TMEM242, TMEM248, TMEM25, TMEM250, TMEM263, TMEM263-DT, TMEM267, TMEM37, TMEM39B, TMEM41A, TMEM42, TMEM52, TMEM60,
TMEM63A, TMEM63B, TMEM64, TMEM68, TMEM69, TMEM70, TMEM72, TMEM80, TMEM86B, TMEM87B, TMEM91, TMEM97, TMEM9B, TMPO, TMPRSS9, TNFAIP3, TNFAIP8, TNFRSF10B, TNFRSF19, TNNC2, TNPO1, TNPO3, TNRC18, TNRC6A, TOB1,
TOB1-AS1, TOB2, TOE1, TOLLIP, TOLLIP-DT, TOM1, TOMM20, TOMM22, TOMM34, TOP1, TOP2B, TOP3B, TOR1B, TOR2A, TP53BP2, TP53I3, TPCN1, TPD52, TPGS1, TPI1, TPI1P2, TPK1, TPM1, TPRA1, TPRG1L,
TPRN, TPST1, TPT1, TRA2A, TRA2B, TRADD, TRAF3IP2-AS1, TRAF6, TRAF7, TRAK2, TRAM1, TRAPPC1, TRAPPC12, TRAPPC2L, TRAPPC3, TRAPPC6B, TRAPPC9, TRAV20, TRAV22, TRCR1, TRDMT1, TRDN, TRIAP1, TRIB2, TRIB3,
TRIM14, TRIM24, TRIM25, TRIM26, TRIM28, TRIM32, TRIM36, TRIM37, TRIM39, TRIM41, TRIM47, TRIM65, TRIP11, TRIP12, TRIR, TRMT112, TRMT44, TRMT6, TRMT61B, TRMU, TRNAU1AP, TRNP1, TRNT1, TRPC4AP, TRPT1,
TSC2, TSEN15, TSEN2, TSEN34, TSEN54, TSGA10, TSLIG1, TSLIG2, TSLIG3B, TSLIG3C, TSN, TSPAN10, TSPAN4, TSPOAP1, TSPOAP1-AS1, TSR1, TSR3, TSSC4, TSTD2, TTC17, TTC19, TTC21B, TTC23L, TTC23L-AS1, TTC28-AS1,
TTC3, TTC31, TTC33, TTC36-AS1, TTC4, TTC41P, TTC9C, TTI2, TTLL11, TTLL12, TTLL4, TTPAL, TUBA1C, TUBA3FP, TUBA4A, TUBAP13, TUBB, TUBB2A, TUBB2B, TUBB3, TUBB4B, TUBG1, TUBGCP3, TUBGCP5, TUBGCP6,
TUFM, TULP3, TUT4, TUT7, TVP23B, TXLNA, TXLNGY, TXNDC11, TXNDC15, TXNDC9, TXNRD2, TYK2, TYMP, TZMP1, U2SURP, UBA52, UBAC2, UBAC2-AS1, UBALD1, UBALD2, UBAP2, UBAP2L, UBB, UBC, UBE2D2,
UBE2D3, UBE2E3, UBE2F, UBE2F-SCLY, UBE2G2, UBE2J1, UBE2K, UBE2L3, UBE2M, UBE2Q1, UBE2R2, UBE2S, UBE2V1, UBE2V2, UBE2Z, UBE3D, UBE4B, UBFD1, UBIAD1, UBN1, UBOX5, UBQLN1, UBQLN1-AS1, UBQLN4, UBR3,
UBR4, UBTD1, UBTF, UBXN2A, UBXN2B, UBXN4, UCP2, UFD1, UFD1-AS1, UFSP2, UGDH, UGDH-AS1, UGGT1, UGGT2, UGP2, UGT2B4, UGT2B7, UICLM, UIMC1, ULK3, UMPS, UNC13B, UNC50, UNC93B1, UPP1,
UPP2, UPP2-IT1, UQCC2, UQCC5, UQCC6, UQCRC1, UQCRFS1-DT, UQCRH, URB2, UROD, USB1, USO1, USP10, USP15, USP18, USP19, USP20, USP22, USP24, USP27X, USP27X-DT, USP28, USP3, USP31, USP32,
USP34, USP34-DT, USP35, USP36, USP37, USP39, USP42, USP45, USP47, USP49, USP53, USPL1, UTP4, UTRN, UVSSA, UXS1, VAMP1, VAMP8, VAPA, VAPB, VARS2, VASN, VASP, VAV2, VCF1,
VCL, VCP, VCPKMT, VEGFA, VEZF1, VEZT, VGF, VGLL4, VHL, VIM, VIM-AS1, VKORC1, VMA12, VMP1, VPS13A, VPS13D, VPS18, VPS26C, VPS35, VPS36, VPS37D, VPS4A, VPS52, VPS53, VRK1,
VRK2, VSIG10, VSIR, VSNL1, VWA1, VWA5B2, VWA8, VWA8-AS1, VWCE, VWDE, WARS1, WAS, WASF1, WASF2, WASHC4, WASL, WASL-DT, WBP4, WDFY1, WDHD1, WDR1, WDR12, WDR18, WDR20, WDR24,
WDR25, WDR27, WDR35, WDR35-DT, WDR37, WDR4, WDR43, WDR45B, WDR47, WDR53, WDR6, WDR62, WDR74, WDR75, WDR81, WDR82, WDR87, WDR90, WDTC1, WEE1, WEE2-AS1, WFDC3, WHR1, WIPI1, WRNIP1,
WTAP, WWC2, WWC2-AS2, WWOX, WWP2, XPA, XPC, XPO1, XPO7, XPOT, XRCC2, XRN1, XRN2, XTBD1, XYLB, YAP1, YARS1, YBEY, YES1, YIPF3, YIPF4, YJU2, YKT6, YOD1, YTHDF2,
YTHDF3, YWHAB, YWHAQ, YWHAZ, YY1AP1, Y_RNA, Z98752.4, ZBED4, ZBTB1, ZBTB10, ZBTB11-AS1, ZBTB12, ZBTB25, ZBTB26, ZBTB34, ZBTB35, ZBTB37, ZBTB4, ZBTB45, ZC3H10, ZC3H12A, ZC3H14, ZC3H15, ZC3H18, ZC3H3,
ZC3H6, ZC3H7A, ZCCHC2, ZCCHC4, ZCWPW1, ZCWPW2, ZDHHC1, ZDHHC3, ZDHHC4, ZDHHC5, ZDHHC7, ZDHHC8, ZEB2, ZEB2-AS1, ZER1, ZFAND2A, ZFAND2A-DT, ZFAND3, ZFAND3-DT, ZFAND4, ZFAND5, ZFAND6, ZFAS1, ZFHX2, ZFP1,
ZFP14, ZFP36L1, ZFP36L2, ZFP64, ZFPL1, ZFTRAF1, ZFYVE28, ZFYVE9, ZGPAT, ZHX1, ZHX1-C8orf76, ZHX3, ZIM2, ZKSCAN1, ZKSCAN2, ZKSCAN2-DT, ZKSCAN3, ZKSCAN4, ZMIZ1-AS1, ZMYM3, ZNF10, ZNF106, ZNF133, ZNF143, ZNF143-AS1,
ZNF148, ZNF174, ZNF181, ZNF184, ZNF202, ZNF212, ZNF217, ZNF219, ZNF23, ZNF232, ZNF232-AS1, ZNF248, ZNF250, ZNF251, ZNF276, ZNF277, ZNF280A, ZNF280D, ZNF292, ZNF296, ZNF3, ZNF318, ZNF319, ZNF324, ZNF329,
ZNF331, ZNF337, ZNF337-AS1, ZNF34, ZNF341, ZNF341-AS1, ZNF343, ZNF384, ZNF398, ZNF408, ZNF410, ZNF420, ZNF425, ZNF428, ZNF436, ZNF436-AS1, ZNF446, ZNF451, ZNF48, ZNF480, ZNF487, ZNF488, ZNF497, ZNF500, ZNF501,
ZNF512B, ZNF517, ZNF524, ZNF526, ZNF527, ZNF549, ZNF554, ZNF57, ZNF573, ZNF580, ZNF581, ZNF584, ZNF589, ZNF598, ZNF609, ZNF613, ZNF616, ZNF621, ZNF623, ZNF627, ZNF628, ZNF638, ZNF639, ZNF644, ZNF652,
ZNF652-AS1, ZNF672, ZNF680, ZNF696, ZNF747-DT, ZNF76, ZNF764, ZNF767P, ZNF768, ZNF770, ZNF771, ZNF775, ZNF778, ZNF778-DT, ZNF786, ZNF787, ZNF792, ZNF799, ZNF821, ZNF852, ZNF862, ZNF875, ZNF891, ZNFX1, ZNHIT2,
ZNRD2, ZNRF2, ZSCAN16-AS1, ZSCAN2, ZSCAN22, ZSCAN31, ZSCAN32, ZSCAN9, ZSWIM7, ZWILCH, ZZZ3

Factor: HNRNPUL1 (heterogeneous nuclear ribonucleoprotein U like 1)
